Jensen DISEASES
Organism: Homo sapiens
Source: Enrichr
Each entry lists genes associated with a disease.

Osteosclerosis: PTH, CALCA, SP7, FAM20C, SOST, RUNX2
Otitis externa: SHF, PALD1, NXPH4, CALM2, PRDM10, CALM1
Ovarian cyst: GASK1B, KIF3B, ADAD2, ADAMTS9-AS1, RP11-597D13
Ovarian serous carcinoma: SDF2L1, POLA2, FAM174B, HSA-MIR-508-3P, SDR39U1, ZMYND10, CYB561, ASAP3
POEMS syndrome: MYOM2, CD79A, IL6, MAG, VEGFA
Pachyonychia congenita: KRT6A, KRT17, KRT16, KRT2, KRT10, KRT74, SLURP1, KRT6B
Pancreatic cholera: SST, PPY, NDNF, GAST, VIP
Pancreatic steatorrhea: SCT, PRSS1, GFPT2, CELA1, PNLIP
Panhypopituitarism: PROP1, POU1F1, LHX4, LHX3, HESX1, OTX2, GLI2
Papillary carcinoma: ZRANB2, TPO, ADAT2, TASOR2, TPCN1, OR4C6, TSHR
Papillary renal cell carcinoma: HSA-MIR-1180-3P, SCHIP1, MIR1973, RFNG, FBXO47, MIR4284, HSA-MIR-1468-5P, HSA-MIR-3074-3P
Papillary thyroid carcinoma: PTCSC1, GAS8-AS1, ZNF20, ERC1, NIM1K, DEUP1, MIR5691, CCDC30
Paracoccidioidomycosis: TLR2, IL4, IL10, CD4, CLEC7A, EMB, TNF, CLYBL
Paragonimiasis: IL5, CTSL, RRAGB, MT-CO1, CTSF, RNASE2
Parietal foramina: SLC35C1, IBSP, PHF21A, AMBN, SCN3A, MSX1, ALX3
Paronychia: HRAS, KRAS, KCTD5, EGFR, TLE5, MAP2K7
Parotitis: CD79A, CDSN, KLK4, CD40LG, PGRMC1
Paroxysmal nocturnal hemoglobinuria: PIGT, CEACAM8, PIGB, PIGM, CD14, PIGH, C8B, SEMA7A
Partington syndrome: SLC16A2, DLG3, RPS6KA3, ARX, OPHN1, NKX2-2, PQBP1, POU3F4
Patellofemoral pain syndrome: KCNK6, MSLNL, ZC3H12D, SCGB1D1, LARS1, PRF1, LY96, SCLY
Patent foramen ovale: FBXW4, GOLPH3, ECI1, ELMOD2, MYH9, POLL, PCDH18, SKA2
Pelger-Huet anomaly: LMNA, NBAS, HGS, LMNB1, LBR, TM7SF2, DISP1
Penicillin allergy: EXTL3, LACTB, CNTN3, PPL, MARCHF7
Periarthritis: HFM1, CHST8, NDUFB8, ANKH, TRIM47
Pericardial effusion: ACVRL1, WIPF2, MED30, PACERR, PES1, TNNI3, PIK3C2A
Pericholangitis: UGT1A10, UGT1A5, UGT1A4, UGT1A9, UGT1A8, UGT1A7
Periodic limb movement disorder: FXYD1, GLRA1, ZC3H12D, PER1, CTNNBL1
Peripheral artery disease: SCAI, ACE, SELP, P2RY12, ABI1, WDR75, VEGFA, FAS-AS1
Invasive lobular carcinoma: PCDHGA2, FAM50A, FMO2, PKHD1L1, PTX4
Periventricular leukomalacia: GPR17, SERPINH1, MYT1, CPVL, EARS2
Peroneal nerve paralysis: OSBP2, ALDH5A1, CPN1, TKTL1, KLHL27, APTX
Pervasive developmental disorder: BICDL1, SYT17, DMD, CTNNA3, LRRC1, FEZF2, PDZD7
Skin melanoma: PRNT, EIF1AX, PMEL, PALM2AKAP2, CSPG4, S100B, ZNF654
Phlebotomus fever: DERA, CD40LG, YJU2B, BZW1, EVC2
Photosensitive epilepsy: BRD2, TRPC4, SLC6A18, IRGC, TOM1, ACKR4, CHD2
Pigmented villonodular synovitis: CSF1R, ANKLE2, CSF1, COL6A3, LAPTM5, ITGAV, MOAP1, ATP6V1B2
Pilocytic astrocytoma: SBNO2, CALY, FAM131B, PCDHGC4, RAB19, MATN2, TUBG2
Pineoblastoma: ZFHX4, CADPS, PCDHGA3, ASMT, RFX3, NIBAN1
Pityriasis versicolor: CBS, STIM1, CLEC6A, RNASE7, TMC6, CIC
Placenta accreta: CMAS, SCARA5, CSH1, OXT, INSL4
